# GOBP_GUANINE_NUCLEOTIDE_TRANSMEMBRANE_TRANSPORT

Organism: Homo sapiens
Source: MSigDB 2026.2.Hs, GO biological process

guanine nucleotide transmembrane transport

Members (11):
- ABCC5 (ATP binding cassette subfamily C member 5)
- SHOC2 (SHOC2 leucine rich repeat scaffold protein)
- SLC46A2 (solute carrier family 46 member 2)
- LRRC8E (leucine rich repeat containing 8 VRAC subunit E)
- SLC17A9 (solute carrier family 17 member 9)
- ABCC11 (ATP binding cassette subfamily C member 11)
- LRRC8C (leucine rich repeat containing 8 VRAC subunit C)
- ABCC4 (ATP binding cassette subfamily C member 4 (PEL blood group))
- LRRC8B (leucine rich repeat containing 8 VRAC subunit B)
- LRRC8A (leucine rich repeat containing 8 VRAC subunit A)
- SLC19A1 (solute carrier family 19 member 1)

Exact source: GO:1903790
